Organism: Homo sapiens
Source: Harmonizome dataset GO Biological Process Annotations 2025
Set type: biological process
Association: gene-biological process associations from curated gene annotations
Measurement: association by literature curation

Genes (12):
- MAPRE2 (microtubule associated protein RP/EB family member 2)
- ADAM9 (ADAM metallopeptidase domain 9)
- ARF6 (ARF GTPase 6)
- MTOR (mechanistic target of rapamycin kinase)
- FGF7 (fibroblast growth factor 7)
- MMP9 (matrix metallopeptidase 9)
- EPPK1 (epiplakin 1)
- FGF10 (fibroblast growth factor 10)
- IQSEC1 (IQ motif and Sec7 domain ArfGEF 1)
- PTEN (phosphatase and tensin homolog)
- EPB41L4B (erythrocyte membrane protein band 4.1 like 4B)
- MAP4K4 (mitogen-activated protein kinase kinase kinase kinase 4)

Gene list: regulation of keratinocyte migration
Any process that modulates the frequency, rate or extent of keratinocyte migration. (Gene Ontology, GO_0051547)
Link: http://amigo.geneontology.org/amigo/term/GO:0051547
